Gene set: BACTERIAL INFECTIOUS DISEASE
Species: Homo sapiens
Database: Enrichr library Jensen DISEASES Curated 2025
Set type: genes associated with a disease
Resource: http://diseases.jensenlab.org/

Genes (9):
- CYP27B1 (cytochrome P450 family 27 subfamily B member 1)
- HLA-DRB1 (major histocompatibility complex, class II, DR beta 1)
- LTA (lymphotoxin alpha)
- PACRG (parkin coregulated)
- PRKN (parkin RBR E3 ubiquitin protein ligase)
- SAA1 (serum amyloid A1)
- SAA2 (serum amyloid A2)
- TLR1 (toll like receptor 1)
- TLR2 (toll like receptor 2)
